# Hyperparakeratosis

Organism: Homo sapiens
Source: Human Phenotype Ontology gene annotations

Histological term to illustrate the combined presence of parakeratosis and hyperkeratosis. Abnormal keratinization of the epidermal stratum corneum (horny layer) with increased keratin formation and preservation of the nuclei in the superficial cells.

Genes with this phenotype in their diseases (4):
- KRT10 (keratin 10): ichthyosis, annular epidermolytic 1 (OMIM:607602, 1/1)
- KRT13 (keratin 13): white sponge nevus 2 (OMIM:615785)
- PIK3CA (phosphatidylinositol-4,5-bisphosphate 3-kinase catalytic subunit alpha): Hemihyperplasia-multiple lipomatosis syndrome (ORPHA:276280, occasional)
- TRPV3 (transient receptor potential cation channel subfamily V member 3): Olmsted syndrome 1 (OMIM:614594, 3/3)

Identifier: HP:0040009
Synonyms: Parahyperkeratosis; Parakeratotic hyperkeratosis
Parent terms: is a Hyperkeratosis; is a Parakeratosis
